# hypoinsulinemic hypoglycemia with hemihypertrophy

Organism: Caenorhabditis elegans
Source: Alliance of Genome Resources disease annotations
Evidence codes: IEA electronic annotation

An inherited metabolic disorder characterized by neonatal macrosomia, asymmetrical overgrowth, and recurrent, severe hypoinsulinemic hypoglycemia in infancy that has material basis in heterozygous activating mutation in the AKT2 gene on chromosome 19q13.2.

Associated genes (2):
- akt-1 (Serine/threonine-protein kinase akt-1): implicated via orthology, IEA based on AKT2 (Hsa)
- akt-2 (Serine/threonine-protein kinase akt-2): implicated via orthology, IEA based on AKT2 (Hsa)

Identifier: DOID:0112263
Synonyms: HIHGHH; hypoinsulinemic hypoglycemia and body hemihypertrophy; HYPOINSULINEMIC HYPOGLYCEMIA AND HEMIHYPERTROPHY
Parent terms: is a autosomal dominant disease; is a Facial Hemihypertrophy; is a hypoglycemia
